Organism: Homo sapiens
Source: MSigDB 2026.2.Hs, Reactome pathways

Members (5):
DAG1, MGAT5B, POMGNT1, POMT1, POMT2

Gene list: REACTOME_DAG1_CORE_M2_GLYCOSYLATIONS
DAG1 core M2 glycosylations
Exact source: R-HSA-8932504
